intracellular vesicle
Danio rerio, Gene Ontology annotations

Any vesicle that is part of the intracellular region.

Identifier: GO:0097708
Parent terms: is a vesicle; is a intracellular membrane-bounded organelle
Child terms with annotated genes: cytoplasmic vesicle (803)
Aspect: cellular component
Further genes annotated only to more specific terms: 802
Evidence codes: IBA biological aspect of ancestor

Genes annotated directly (2):
- itsn1 (intersectin 1 (SH3 domain protein)): is active in, IBA
- itsn2a (intersectin 2a): is active in, IBA
